# GOBP_ADENYLATE_CYCLASE_INHIBITING_G_PROTEIN_COUPLED_GLUTAMATE_RECEPTOR_SIGNALING_PATHWAY

Organism: Mus musculus
Source: MSigDB 2026.2.Mm, GO biological process

adenylate cyclase-inhibiting G protein-coupled glutamate receptor signaling pathway

Members (9):
- Grm5 (glutamate receptor, metabotropic 5)
- Grm8 (glutamate receptor, metabotropic 8)
- Grik3 (glutamate receptor, ionotropic, kainate 3)
- Grm7 (glutamate receptor, metabotropic 7)
- Grm1 (glutamate receptor, metabotropic 1)
- Grm2 (glutamate receptor, metabotropic 2)
- Grm4 (glutamate receptor, metabotropic 4)
- Grm3 (glutamate receptor, metabotropic 3)
- Grm6 (glutamate receptor, metabotropic 6)

Exact source: GO:0007196
